mitochondrion
Sus scrofa, Gene Ontology annotations

A semiautonomous, self replicating organelle that occurs in varying numbers, shapes, and sizes in the cytoplasm of virtually all eukaryotic cells. It is notably the site of tissue respiration.

Identifier: GO:0005739
Synonyms: mitochondria
Parent terms: is a intracellular membrane-bounded organelle; part of cytoplasm
Child terms with annotated genes: mitochondrial envelope (679); mitochondrial matrix (323); mitochondrial protein-containing complex (149)
Aspect: cellular component
Further genes annotated only to more specific terms: 304
Evidence codes: EXP inferred from experiment; IBA biological aspect of ancestor; IDA direct assay; IEA electronic annotation; ISS sequence or structural similarity; TAS traceable author statement

Genes annotated directly (25):
- ABAT (4-aminobutyrate aminotransferase): located in, TAS PMID:8100559; IEA; ISS | is active in, IBA
- ACO2 (aconitase 2): is active in, IBA | located in, EXP PMID:2303429; IEA
- ADSS2 (adenylosuccinate synthase 2): located in, IDA PMID:17347008; IEA
- ALDH2 (aldehyde dehydrogenase 2 family member): is active in, IBA | located in, ISS
- AMBRA1 (autophagy and beclin 1 regulator 1): colocalizes with, IEA | located in, IEA
- ATP5F1A (ATP synthase F1 subunit alpha): located in, EXP PMID:1714390; IEA
- BECN1 (beclin 1): colocalizes with, IEA | located in, ISS; IEA
- CA5A (carbonic anhydrase 5A): is active in, IBA | located in, IEA | part of, IEA
- CKB (creatine kinase B): is active in, IEA; ISS | located in, ISS; IEA
- EIF2S1 (eukaryotic translation initiation factor 2 subunit alpha): is active in, ISS; IEA | located in, ISS; IEA
- ETFDH (electron transfer flavoprotein dehydrogenase): located in, IDA PMID:10423253; IDA PMID:1332770; IDA PMID:1991113; IDA PMID:4052375; 1 more
- FASTKD4 (FASTK mitochondrial RNA regulator 4): located in, ISS PMID:20869947
- GJA1 (gap junction protein alpha 1): located in, IDA (part of cardiac muscle cell) PMID:15919068; IEA; ISS
- GPAM (glycerol-3-phosphate acyltransferase, mitochondrial): located in, IEA | is active in, IBA
- IDH3A (isocitrate dehydrogenase (NAD(+)) 3 catalytic subunit alpha): is active in, IBA | located in, IDA PMID:2252888; IEA
- IDH3G (isocitrate dehydrogenase (NAD(+)) 3 non-catalytic subunit gamma): is active in, IBA | located in, IDA PMID:2605193; IEA; ISS
- LIPE (lipase E, hormone sensitive type): located in, ISS PMID:15242332
- MAOB (monoamine oxidase B): is active in, IBA | located in, ISS
- MRPS18B (mitochondrial ribosomal protein S18B): located in, EXP PMID:25837512; IEA
- NLN (neurolysin): is active in, IEA | located in, IDA PMID:9182559; IEA
- NOX4 (NADPH oxidase 4): part of, IEA
- SPATA18 (spermatogenesis associated 18): is active in, IEA | located in, IEA; ISS
- SUCLG1 (succinate-CoA ligase GDP/ADP-forming subunit alpha): located in, IEA | is active in, IBA
- TDH (L-threonine dehydrogenase): located in, IDA PMID:7827500; IEA
- TMCO1 (transmembrane and coiled-coil domains 1): located in, IDA PMID:19449125

Genes annotated directly: is active in, IBA | located in, IEA (290):
A0A287ABJ1, A0A5G2Q7V0, A0A8W4FFJ1, A0A8W4FFR2, A0A8W4FM77, AARS2, ABHD10, ABHD11, ACACB, ACAD10, ACADL, ACADS, ACAT1, ACOD1, ACOT9, ACP6, ACSF3, ADCK2, ADHFE1, ADPRS, AIFM3, AKAP1, AKAP10, ALAS1, ALAS2,
ALDH1B1, ALDH1L2, ALDH5A1, ALDH6A1, AMT, ANTKMT, ARG2, ARMCX3, ATAD3A, ATP5PO, ATPSCKMT, AUH, AURKAIP1, BAD, BBC3, BCKDK, BCL2L11, BCO2, BID, BOLA1, BRI3BP, C15H2orf69, CARD19, CASP8AP2, CCDC90B,
CDK5RAP1, CHCHD10, CHCHD2, CHCHD6, CISD3, CKMT1A, CMC1, CMC2, CMPK2, COA6, COA8, COQ4, COQ6, COX10, COX14, COX6B1, COX6B2, CPT1A, CPT1B, CPT2, CSKMT, CYC1, CYP1B1, DDAH2, DDX28,
DECR1, DELE1, DEPP1, DIABLO, DMGDH, DNAJA3, EARS2, ECH1, ECHDC3, ECHS1, ECI1, ECI2, ELAC2, ETFB, ETFRF1, ETHE1, FAHD1, FAM162A, FARS2, FDX1, FDXR, FGD4, FLVCR1, FMC1, FTMT,
FXN, G0S2, GADD45GIP1, GARS1, GATB, GATC, GCSH, GLDC, GLS, GLS2, GPD2, GSR, GTPBP3, HADH, HAP1, HAX1, HCCS, HDHD5, HEATR1, HIBADH, HIBCH, HIGD1A, HPDL, HRK, HSCB,
HSD17B10, HSDL1, HSDL2, HSPA9, HSPE1, HTRA2, IARS2, IDH2, ISCA2, IVD, L2HGDH, LARS2, LDHD, LETM1, LETM2, LETMD1, LIAS, LIPT2, LOC100517803, LOC100518109, LOC100518644, LOC100519366, LOC106508274, LOC110260333, LRPPRC,
LYRM4, MAIP1, MALSU1, MARS2, MCCC2, MECR, MGME1, MGST1, MMADHC, MPST, MRM2, MRPL14, MRPL18, MRPL24, MRPL33, MRPL35, MRPL37, MRPL45, MRPL58, MRPS10, MRPS23, MRPS27, MSTO1, MTCH1, MTFMT,
MTFR1, MTFR1L, MTFR2, MTG1, MTHFD1L, MTHFD2, MTIF3, MTPAP, MTRF1L, MTRFR, MUL1, MYL10, NADK2, NARS2, NAXE, NDUFAB1, NDUFAF1, NDUFAF2, NDUFAF4, NDUFAF5, NDUFAF7, NDUFAF8, NDUFS4, NFU1, NGRN,
NIPSNAP1, NME4, NME6, NMNAT3, NOCT, NXNL1, PC, PCCA, PDF, PDHX, PDK2, PDK3, PDP1, PDP2, PDSS1, PGAM5, PHB1, PINK1, PISD, PNKD, PNPT1, PPM1K, PRDX5, PRICKLE3, PTCD2,
PTGES2, PTS, QRSL1, RAB38, REXO2, RIDA, RMDN3, RNASEH1, RTN4IP1, SARDH, SARS2, SDHA, SDHAF1, SDHAF2, SDHAF3, SHMT2, SIRT5, SLC25A15, SLC25A16, SLC25A19, SLC25A23, SLC25A24, SLC25A32, SLC25A36, SLC25A39,
SLC25A40, SLC25A41, SLC25A42, SLC25A43, SLC25A48, SLC27A3, SMIM26, SOD2, SQOR, STOML2, STYXL1, SUCLA2, SUCLG2, SUGCT, TACO1, TCAIM, TGM2, TIMMDC1, TMEM126A, TMEM126B, TMEM186, TMEM223, TMLHE, TOMM34, TRAK2,
TRMT10C, TRMT61B, TRMU, TRNT1, TSFM, TSPOAP1, TUFM, TWNK, TXNRD2, TYMS, UNG, UQCRC2, WARS2, XAF1, XPNPEP3

Genes annotated directly: located in, IEA (531):
A0A286ZVG2, A0A287A3T5, A0A287A7P9, A0A287AAJ8, A0A287ATV8, A0A287BBW3, A0A5G2Q8K3, A0A5G2QRP7, A0A5G2RDX8, A0A8D0ZHN3, A0A8D1YIM5, A0A8W4F6P1, A0A8W4F7P5, A0A8W4F7Y6, A0A8W4FAC6, A0A8W4FAU4, A0A8W4FE74, A0A8W4FEF6, A0A8W4FG92, A0A8W4FJ79, A0A8W4FJQ4, A0A8W4FN03, A0A8W4FNI8, AASS, ABCB10,
ABCB6, ABCB7, ABCE1, ABCG1, ABHD6, ABL1, ACAD9, ACADM, ACBD3, ACOT13, ACSBG2, ACSL1, ACSL4, ACSM3, ACSM4, ACSM5, ACSS3, ADCK1, AFG2A, AFG3L2, AGTPBP1, AIFM2, AK3, ALDH7A1, ALKBH1,
ALKBH7, APEX1, APEX2, APOO, APOOL, AQP8, ARL2BP, ARMC1, ARMC12, ASPNAT, ASS1, ATG4B, ATG4D, ATP23, ATP5F1B, ATP5F1C, ATP5F1D, ATP5MC1, ATP5ME, ATP5MF, ATP5MJ, ATP5MK, ATP5PB, ATP5PF, ATPAF1,
AZIN2, BAX, BCKDHB, BCL2L10, BCS1L, BLOC1S2, BNIP3, BNIP3L, BOK, BOLA3, BPHL, C14orf119, C19orf12, CAMK2A, CAPN1, CAPN10, CARS2, CASP2, CAVIN1, CCDC51, CCN6, CFAP410, CHCHD1, CHCHD3, CHCHD4,
CHCHD5, CIAPIN1, CIDEA, CLIC4, CLPP, CLPX, CMC4, CNP, COA3, COA4, COQ5, COQ8A, COQ8B, COX1, COX11, COX15, COX16, COX19, COX5A, COX6A1, COX6C, CPOX, CPS1, CRY1, CRY2,
CS, CUTA, CYP11A1, CYP11B2, CYP2D6, CYTB, D2HGDH, DAP3, DARS2, DCTPP1, DDIT4, DDX1, DDX21, DEGS1, DHTKD1, DHX30, DHX32, DISC1, DMAC2, DNA2, DNAJA1, DNAJC11, DNAJC15, DNAJC19, ECHDC2,
ECSIT, EFEMP1, ENDOG, ERAL1, ERBB4, ERCC6L2, ERN1, ESR2, ETFA, ETNPPL, EXD2, EXOG, FAHD2A, FAM110B, FANCG, FASTK, FASTKD1, FASTKD2, FASTKD3, FASTKD5, FEN1, FIS1, FKBP8, FOXRED1, GATD3,
GATM, GCDH, GDAP1, GFM1, GFM2, GHITM, GIMAP8, GLRX2, GLRX5, GLYATL2, GLYATL3, GPS2, GRPEL2, GRSF1, GSTK1, HADHB, HAT1, HCLS1, HEBP2, HIF3A, HK2, HKDC1, HS1BP3, HSD17B8, HSPD1,
HUWE1, IDH3B, IFI6, IFIH1, IFIT3, ILF3, IMMP1L, IMMT, ISCU, JTB, K7GS22, KANK2, KANSL1, KANSL2, KANSL3, KAT8, KDSR, KGD4, KIF5B, KLC3, KLHL17, KYNU, LACTB, LOC100510917, LOC100510957,
LOC100513450, LOC100523624, LOC100626988, LOC102159422, LOC102162472, LOC106507363, LRRC10, LRRK2, LTAP1, LYRM1, LYRM2, LYRM7, LYRM9, MAP2K1, MAP2K2, MAPK3, MARCHF5, MBTPS1, MCAT, MCCC1, MCU, MCUB, METTL13, MFN2, MGARP,
MICOS13, MICU2, MIEF2, MIMS1, MIPEP, MLYCD, MMP3, MPC2, MRM3, MRPL1, MRPL10, MRPL11, MRPL12, MRPL13, MRPL15, MRPL16, MRPL17, MRPL19, MRPL2, MRPL20, MRPL22, MRPL23, MRPL3, MRPL30, MRPL32,
MRPL34, MRPL36, MRPL38, MRPL39, MRPL4, MRPL40, MRPL41, MRPL42, MRPL43, MRPL44, MRPL46, MRPL47, MRPL49, MRPL50, MRPL51, MRPL52, MRPL54, MRPL55, MRPL57, MRPL9, MRPS11, MRPS14, MRPS15, MRPS17, MRPS18A,
MRPS2, MRPS24, MRPS25, MRPS26, MRPS30, MRPS31, MRPS33, MRPS34, MRPS5, MRPS6, MRPS7, MRPS9, MRS2, MSRB2, MTARC1, MTERF1, MTERF2, MTERF3, MTIF2, MTLN, MTX2, MUTYH, MYG1, NAGS, NAPG,
NAXD, NDFIP2, NDUFA1, NDUFA13, NDUFA2, NDUFA6, NDUFA8, NDUFB1, NDUFB10, NDUFB3, NDUFB4, NDUFB5, NDUFB6, NDUFB7, NDUFB8, NDUFB9, NDUFC1, NDUFS3, NDUFS5, NDUFS6, NDUFV2, NDUFV3, NENF, NIT1, NLRX1,
NNT, NOD2, NR4A1, NRDC, NRDE2, NSUN2, NSUN3, NSUN4, NTHL1, NUBPL, NUDT8, OCIAD2, ORAI2, OXA1L, OXR1, OXSM, P14610, PANK2, PARK7, PARL, PARP1, PASK, PCK2, PDHA1, PDHB,
PDZD8, PECR, PERP, PET117, PEX11B, PFDN2, PHB2, PHYHIP, PI4K2A, PIF1, PLEKHO1, PLIN5, PLSCR3, PMPCA, POLDIP2, POLG, POLG2, PPP1CC, PPP1R15A, PPP1R1B, PRELID1, PRKCE, PRKN, PRODH, PRORP,
PSEN1, PTCD3, PTRH2, PUS1, PXT1, PYCR1, PYCR2, RAB5IF, RACK1, RAD51C, RALA, RALBP1, RAP1GDS1, RDH13, RHOT2, RIPK1, RMND1, RNF144B, RPS6KB1, RPUSD3, RPUSD4, RRM1, RSAD1, S100A1, S1PR4,
SACK1A, SACS, SCO1, SCO2, SDHD, SELENOO, SERAC1, SFXN1, SFXN2, SFXN3, SFXN4, SIAH3, SIRT2, SIRT3, SIRT4, SLC22A4, SLC25A10, SLC25A13, SLC25A20, SLC25A25, SLC25A26, SLC25A28, SLC25A3, SLC25A30, SLC25A31,
SLC25A4, SLC25A44, SLC25A5, SLC25A6, SLC35F6, SLC39A9, SLC44A2, SLIRP, SMDT1, SMPD5, SORD, SPG7, SPHK2, SPMIP6, SQSTM1, SRC, SSBP1, STAP1, STAR, STARD7, STK11, STOM, STUB1, STX17, SULT4A1,
SUPV3L1, SYNE2, TANGO2, TARDBP, TARS2, TBC1D15, TDRKH, TEFM, TERT, TFAM, TFB1M, TFB2M, THG1L, TIGAR, TIMM13, TIMM17A, TIMM29, TIMM8A, TMEM141, TMEM70, TNRC18, TOMM40, TOMM7, TOMM70, TOP1MT,
TRAK1, TRAP1, TRIM27, TRIM39, TRUB2, TSPO, TTC19, TTC5, UBA1, UBE2D1, UBE3B, UCP2, UCP3, UQCC2, UQCC3, UQCR10, UQCR11, UQCRFS1, UQCRQ, URI1, USP30, USP48, VARS2, VASN, VWA8,
WDR26, WDR81, WWOX, XRCC3, YWHAH, ZFYVE1

Genes annotated directly: is active in, IBA (143):
A0A287A2B0 A0A287ACB9 A0A287AEF4 A0A287AK69 A0A287AS79 A0A287ASH7 A0A287AX33 A0A287B4H3 A0A287BD08 A0A287BMJ3 A0A287BN31 A0A287BQC1 A0A287BQK5 A0A8W4FA23 A0A8W4FFE5 A0A8W4FKA9 A0A8W4FLR3 AADAT ABCB8 ACACA ACAD11 ACAD8 ACADSB ACSL5 ACSS1
AFG1L AIFM1 ALDH1L1 ARAF ARMCX2 ATPAF2 BCAT1 CAT CLPB COQ10A COQ10B COX20 COX3 COX7B COX7B2 COX7C COX8A COX8C COXFA4 COXFA4L2 COXFA4L3 CYB5R1 CYB5R3 CYP1A2 CYP27A1
DBT DLAT DTYMK F1SU50 FECH FPGS GCAT GFER GK GK2 GK5 GTPBP10 GTPBP8 GUF1 HARS2 HEMK1 HIGD1B HIGD1C HMGCL HTATIP2 HTD2 IDE IDH1 ISCA1 KYAT1
LDHB LDHC LOC100154423 LOC100520992 LOC100524431 LOC100620521 MAOA MCUR1 ME1 ME3 METAP1D METTL1 MICOS10 MIX23 MPV17 MPV17L MPV17L2 MTCH2 MTFP1 MTG2 MTHFD2L MTHFS MTO1 MTRES1 ND6
NDUFAF6 NIF3L1 NIPSNAP2 NIPSNAP3A NLRP5 NME1 NME2 NME3 OAT OGDHL PARS2 PDE12 PDK1 PDK4 PDPR PMAIP1 PNPLA4 PPA1 PPTC7 RAB11FIP5 RARS2 RFK RMDN2 SDHAF4 SECISBP2
SECISBP2L SHMT1 SLC25A1 SLC25A33 SLC25A38 SLC25A47 SLC25A51 SLC25A53 SPHKAP SUOX SURF1 TRAFD1 TRIAP1 TTLL13 TXNRD1 TXNRD3 UQCC6 YJEFN3

Genes annotated directly: is active in, IEA (20):
ADCY10, ARHGAP26, CASP9, CNR1, COQ7, DDX3X, FOXK2, LIG3, MAVS, METTL15, MICU3, MIMS2, NEURL4, SELENON, TAX1BP1, TIMM50, TRAF3IP3, TRMT1, TRMT2B, VPS54

Genes annotated directly: is active in, IBA; IEA | located in, IEA (12):
- HOGA1 (4-hydroxy-2-oxoglutarate aldolase 1)
- DGUOK (deoxyguanosine kinase)
- SLC25A45 (solute carrier family 25 member 45)
- TK2 (thymidine kinase 2)
- PGS1 (phosphatidylglycerophosphate synthase 1)
- PLA2G6 (phospholipase A2 group VI)
- TRIT1 (tRNA isopentenyltransferase 1)
- AGXT2 (alanine--glyoxylate aminotransferase 2)
- ALDH18A1 (aldehyde dehydrogenase 18 family member A1)
- YRDC (yrdC N6-threonylcarbamoyltransferase domain containing)
- MRRF (mitochondrial ribosome recycling factor)
- OSGEPL1 (O-sialoglycoprotein endopeptidase like 1)

Genes annotated directly: is active in, IEA | located in, IEA (6):
- CLYBL (citramalyl-CoA lyase)
- COQ9 (coenzyme Q9)
- FEM1A (fem-1 homolog A)
- LONP1 (lon peptidase 1, mitochondrial)
- NUDT6 (nudix hydrolase 6)
- VPS13A (vacuolar protein sorting 13 homolog A)

Genes annotated directly: is active in, IBA; IEA (9):
- PTPMT1 (protein tyrosine phosphatase mitochondrial 1)
- NUDT9 (nudix hydrolase 9)
- CRLS1 (cardiolipin synthase 1)
- TAMM41 (TAM41 mitochondrial translocator assembly and maintenance homolog)
- PRODH2 (proline dehydrogenase 2)
- HIGD2A (HIG1 hypoxia inducible domain family member 2A)
- DNLZ (DNL-type zinc finger)
- METTL9 (methyltransferase 9, His-X-His N1(pi)-histidine)
- MTRF1 (mitochondrial translation release factor 1)

Genes annotated directly: is active in, IBA | located in, IEA; ISS (11):
ATP5IF1 BCAT2 DHFR DLD DLST GLUD1 MDH2 MMUT OTC RSAD2 SOD1

Genes annotated directly: located in, IEA; ISS (10):
CLU, GLUL, HADHA, HSPA5, IRF3, LOC100739163, NR3C1, PET100, PRKACA, ROMO1

Genes annotated directly: colocalizes with, IEA (4):
QTRT1, FOXO3, VPS35, CEND1

Genes annotated directly: located in, IEA; ISS | is active in, IBA (4):
GOT2, GPX4, OGDH, RAB32

Genes annotated directly: located in, ISS; IEA (5):
PTCD1, OAS1, FATE1, HSP90AA1, FH

Genes annotated directly: located in, ISS (6):
VDAC2, DHRS4, COX7A1, RHOA, TP53, SOX4

Genes annotated directly: is active in, IBA | located in, ISS; IEA (4):
GPX1 SARM1 HMGCS2 OXCT1
